# PMC5349905-oncotarget-07-86174-s002.xlsx-Up-regulation-The List Of RNAs Whose Expressions Were Up-Regulated In Muscle-Invasive Bladder Cancer

Organism: Homo sapiens
Source: Enrichr library Rummagene signatures
Set type: gene sets mined from supplementary tables of open-access papers
Resource: https://rummagene.com/

Labelled up (513):
ABCA4, ADAM8, AGRN, AIM2, ALB, ALPG, ALPI, ALPP, APLN, APOA2, APOBEC3B, APOBEC3D, APOBEC3F, APOBEC3G, APOBEC3H, APOC1, ARHGAP39, ARHGAP8, ARHGEF39, ARID3A, ASF1B, ASPM, AURKA, AURKB, B4GALNT4,
BARX1, BIRC5, BUB1, BUB1B, C1QTNF6, CA2, CA9, CACNG4, CALB1, CALML5, CASP14, CBS, CBX2, CCL18, CCL20, CCL3, CCL3L1, CCL3L3, CCNA2, CCNB1, CCNB2, CCNE1, CCNE2, CDC20, CDC25A,
CDC45, CDC6, CDCA2, CDCA3, CDCA4, CDCA5, CDCA7, CDCA8, CDH3, CDK1, CDKN2A, CDSN, CDT1, CEACAM1, CEACAM21, CEACAM5, CEACAM6, CEACAM7, CELSR3, CEMIP, CENPA, CENPE, CENPF, CENPU, CEP55,
CFAP251, CGB1, CGB2, CGB3, CGB5, CGB7, CGB8, CGREF1, CHAF1B, CHI3L1, CHIT1, CHTF18, CIP2A, CIT, CKAP2L, CKS2, CLDN3, CLDN6, CLDN9, COL10A1, COL11A1, COL2A1, COL7A1, COMP, CPLX2,
CRH, CST6, CTAG1A, CTAG1B, CTSE, CTSL, CTSV, CXCL10, CXCL11, CXCL5, CXCL6, CXCL9, CYP11A1, CYP1A1, CYP1A2, DAZ1, DAZ2, DAZ3, DAZ4, DAZL, DBNDD1, DEPDC1, DEPDC1B, DLGAP5, DLK1,
DNMT3B, DTL, E2F1, E2F7, ECT2, EEF1A2, EIF4EBP1, EPCAM, EPHB2, EPSTI1, ESM1, ETV4, EVA1A, EXO1, EZH2, FABP1, FABP7, FANCA, FANCD2, FANCI, FAP, FBN2, FBXL6, FCGR3A, FCGR3B,
FCRLB, FGF11, FGF19, FNDC1, FOLR1, FOXI1, FOXM1, FXYD4, GABBR2, GAL, GALNT14, GALNT6, GBP5, GC, GGH, GHRH, GINS1, GINS2, GNAT3, GNG4, GPAT2, GPC2, GPRIN1, GRB7, GRIN2D,
GSTM1, GSTM2, GSTM5, GTSE1, GTSF1, GUCA2A, H1-2, H2AC18, H2AC19, H2AX, H2BC13, H2BC5, H4C1, H4C11, H4C12, H4C13, H4C14, H4C15, H4C16, H4C2, H4C3, H4C4, H4C5, H4C6, H4C8,
H4C9, HAVCR1, HEPHL1, HES2, HES6, HIC2, HILPDA, HJURP, HMGA2, HMGB3, HMMR, HSD17B1, HSD3B1, HSD3B2, IBSP, IDO1, IER5L, IFI27, IFI27L1, IFI27L2, IFIT3, IGF2, IGF2BP1, IGF2BP2, IGF2BP3,
IGFL2, IGFL3, IGFL4, IGSF9, INA, INHBA, IQGAP3, IRF5, ISG15, ITLN1, ITLN2, KCNG1, KCNH6, KIF11, KIF14, KIF15, KIF18A, KIF18B, KIF1A, KIF20A, KIF23, KIF26B, KIF2C, KIF4A, KIF4B,
KIFC1, KIFC2, KISS1, KLC3, KLHDC7B, KLK1, KLK5, KNTC1, KRT14, KRT20, KRT23, KRT33A, KRT6A, KRT6B, KRT6C, KRT79, KRT81, KRT86, LAMC2, LBP, LHB, LIPG, LMNB1, LRP8, LRRC15,
LTF, LY6E, LY6K, MAD2L1, MAGEA1, MAGEA10, MAGEA11, MAGEA12, MAGEA2, MAGEA2B, MAGEA3, MAGEA4, MAGEA6, MAGEA8, MAGEA9, MAGEA9B, MAGEB1, MAGEB2, MAGEB4, MAGEC2, MCM10, MCM2, MDK, MELK, MELTF,
MEST, MEX3A, MFAP2, MKI67, MME, MMP1, MMP11, MMP13, MMP9, MS4A15, MSLN, MTHFD1L, MUC1, MUC16, MUC17, MUC2, MYBL2, MYBPH, MYH7B, MYT1, NCAPG, NCAPH, NDC80, NEFL, NEK2,
NFE2L3, NLRP2, NLRP7, NOTUM, NRCAM, NTS, NUF2, NUP210, NUSAP1, NXPH4, OLR1, ONECUT2, ORC1, ORC6, PABPC1L, PAFAH1B3, PALM3, PAQR4, PBK, PCLAF, PCSK9, PDZK1IP1, PFKFB4, PHGR1, PIMREG,
PKMYT1, PLA2G2F, PLAU, PLEKHG4, PLK1, PLK4, PLPP4, PM20D1, PNMA5, PNMT, PODXL2, POLQ, POSTN, POU5F1, POU5F1B, PPP1R14C, PPP1R14D, PRAP1, PRC1, PROSER2, PRSS1, PRSS2, PRSS3, PRSS3P2, PRSS8,
PSG1, PSG3, PSG4, PSG6, PSG7, PSG8, PSG9, PSORS1C2, PTHLH, PTPRR, PYCR1, RAB3IP, RAC3, RAD51, RAD51AP1, RAD54L, RARRES1, RBBP8NL, RCC1, RECQL4, RHBG, RHPN1, ROS1, RRM2, RSAD2,
RUMY1, RUMY2, RUMY3, RUMY4, S100A3, S100A7, S100A7A, S100A7P3, S1PR5, SAA1, SAA2, SAC3D1, SAPCD2, SBK1, SCD, SCNN1G, SERPINA1, SERPINB7, SFTPB, SGO1, SHISA2, SIGLEC14, SIGLEC5, SIM2, SKA1,
SKA3, SLC12A8, SLC15A1, SLC19A1, SLC1A6, SLC26A6, SLC29A2, SLC2A6, SLC30A2, SLC34A2, SLC39A4, SLC5A6, SLFN11, SLFN13, SOST, SOX4, SPAG5, SPINK1, SPP1, SSX1, SSX2, SSX2B, SSX3, SSX4, SSX4B,
SSX5, SSX6P, SSX7, SSX8P, SSX9P, STIL, STMN1, SULT1E1, SUSD2, SYT7, TAC3, TACC3, TBX1, TEDC2, TENM2, TICRR, TINAGL1, TINCR, TK1, TM4SF19, TMEM132A, TMEM139, TMEM52B, TMEM74B, TNNI2,
TNNT1, TONSL, TOP2A, TOX3, TPX2, TRIB3, TRIP13, TROAP, TRPM2, TTK, TTR, TTYH3, TUBA3C, TUBA3D, TUBB3, TYMP, TYMS, UBD, UBE2C, UBE2T, UGT1A10, UGT1A7, UGT1A8, UGT1A9, UGT2A3,
UHRF1, UNC13D, UPK2, USP18, USP41P, VGLL1, VIL1, VSTM2L, WDR72, WNT7A, YDJC, ZNF488, ZWINT

Study: PMC5349905
